brain small vessel disease 1
Mus musculus, Alliance of Genome Resources disease annotations

A brain small vessel disease that is characterized by fragile small blood vessels in the brain, leukoencephalopathy, increased risk of stroke, seizure and migraine and in some cases Axenfeld-Riegar anomaly that has material basis in autosomal dominant inheritance of heterozygous mutation in the collagen type IV alpha 1 chain gene (COL4A1) on chromosome 13q34.

Identifier: DOID:0090125
Synonyms: autosomal dominant retinal arteriolar tortuosity, infantile hemiparesis, and leukencephalopathy; brain small vessel disease 1 with or without ocular anomalies; brain small vessel disease with Axenfeld-Riegar anomaly; brain small vessel disease with Axenfeld-Rieger anomaly; brain small vessel disease with hemorrhage; brain small vessel disease with or without ocular anomalies
Parent terms: is a autosomal dominant disease; is a brain small vessel disease; is a Retinal Hemorrhage; is a Leukoencephalopathies
Evidence codes: IEA electronic annotation; TAS traceable author statement

Associated genes (1):
- Col4a1 (collagen, type IV, alpha 1): implicated, TAS (Col4a1<deltaex40>) PMID:16598045 | implicated via orthology, IEA based on COL4A1 (Hsa), col4a1 (Dre)
